CTD Gene-Chemical Interactions
Organism: Homo sapiens
Source: Harmonizome
Chemical-gene interactions curated from literature

LDHA (Oxamic Acid; The monoamide of oxalic acid. (Chemical Entities of Biological Interest Ontology, CHEBI_18058))
F2RL3 (alanyl-tyrosyl-prolyl-glycyl-lysyl-phenylalanine)
GABBR2, PSMC5 (1-(4-chlorophenyl)-3-(3-(4-chlorophenyl)-5,5-dimethyl-1-(3-(5-nitrofuran-2-yl)allyldienehydrazinocarbonylmethyl)-2-oxoimidazolidin-4-yl)-1-hydroxyurea)
GDNF, JUN, SPTAN1 (3,9-bis((ethylthio)methyl)-K-252a)
FGF7, MAPK1, MAPK3, RAF1 (2-(2-oxo-2-((3,7,11-trimethyl-2,6,10-dodecatrienyl)oxy)aminoethyl)phosphonic acid, (2,2-dimethyl-1-oxopropoxy)methyl ester sodium)
IFNG, IL1B, PLD1, RELA, TNF (toxB protein, Clostridium difficile)
ITGA2B, ITGB3, P2RY1, SELP (N(6)-methyl-2'-deoxyadenosine 3',5'-diphosphate)
CXCL8, ESR1 (Benzene Derivatives)
CYP2D6 (N-tert-butylisoquine)
OCA2, TYR, TYRP1 (pyrrole-2,3,5-tricarboxylic acid)
CCND1 (Fatty Acids, Omega-6)
CASP3, CASP8, XIAP (2-(2-hydroxyethylsulfanyl)-3-methyl-1,4-naphthoquinone)
CHRNA2, CHRNB4 (isobutyl alcohol)
CXCL10, CXCL12 (calcium phosphate)
ALOX5, ALOX5AP, MGST1, MMP2 (2-(4-(quinolin-2-yl-methoxy)phenyl)-2-cyclopentylacetic acid)
LTB4R (ONO-LB 457)
HMOX1, IKBKB, NFKBIA, NQO1 (15-keto-5,8,11,13-eicosatetraenoic acid)
HPRT1, POLH, POLK (N-(deoxyguanosin-8-yl)-2-amino-1-methyl-6-phenylimidazo(4,5-b)pyridine)
ARG1 (2-amino-6-borono-2-methylhexanoic acid)
IL2, NAT1, NAT2 (4-Aminobenzoic Acid; An aminobenzoic acid in which the amino substituent is at position 4 of the benzoic acid. (Chemical Entities of Biological Interest Ontology, CHEBI_30753))
CCN2, MMP2, MMP9, TIMP1, TNF ((2S,4R)-methyl-1-acetyl-4-(N-(4-bromophenyl)sulfamoyloxy)pyrrolidine-2-carboxylate)
BAX, H4C16 (periodate-oxidized adenosine)
OPRK1 (N-(1-((4-(3-carbamoylphenyl)-3,4-dimethylpiperidin-1-yl)methyl)-2-methylpropyl)-7-hydroxy-1,2,3,4-tetrahydroisoquinoline-3-carboxamide)
CYP7A1, FUT8, SLC16A1 (p-Chloromercuribenzoic Acid; A mercuribenzoic acid that has formula C7H5ClHgO2. (Chemical Entities of Biological Interest Ontology, CHEBI_28420))
IL10, IL6, TNF (dichlorido-zinc(II)-4-(2-(5-methoxybenzylideneamino)ethyl)piperazin-1-iumphenolate)
ABCB11, ABCG2 (3-(6-isobutyl-9-methoxy-1,4-dioxo-1,2,3,4,6,7,12,12a-octahydropyrazino(1',2'-1,6)pyrido(3,4-b)indol-3-yl)propionic acid tert-butyl ester)
CALCA, SST, TAC1 ((1'S, 2S)-4-amino-N-(1'-carbamoyl-2'-phenylethyl)-2-(4''-methyl-1''-naphthalenesulfonylamino)butanamide)
GNAS, GPBAR1, INS (6alpha-ethyl-23(S)-methylcholic acid)
AS3MT (arsenous acid; An arsenic oxoacid consisting of three hydroxy groups attached to a central arsenic atom. (Chemical Entities of Biological Interest Ontology, CHEBI_49900))
MAPK1, MAPK3 (3-(4-Amino-5-cyclopropylpyrimidine-2-yl)-1-(2-fluorobenzyl)-1H-pyrazolo(3,4-b)pyridine)
